Organism: Homo sapiens
Source: Harmonizome dataset Pathway Commons Protein-Protein Interactions
Set type: interacting protein
Association: protein-protein associations from low-throughput or high-throughput protein-protein interaction data
Measurement: association by data aggregation

Genes (465):
CSNK2A2, PPM1A, CDK11A, DOK2, PUF60, LRP6, NLK, GLI3, MLLT1, SSB, ADK, ARHGEF1, WDCP, AP2M1, RAC1, CSNK1D, BRD3, EPHB4, YWHAB, AXIN1, PIMREG, EIF4G2, GSK3A, NARF, PER3,
WDR5, SHC1, LAGE3, SPOP, EIF4EBP1, PDE4A, ELOB, EPHB2, RALY, MAPK14, HNRNPH1, PKMYT1, PRKDC, PLK1, TAF15, MOB1A, RPS6KA1, MAP3K2, ADCK1, ROCK2, BANF1, CDC42EP1, EPHB1, LARS1, BYSL,
CAMSAP3, KLHDC3, CADM4, SNX24, SF3B1, SACK1G, KLHL40, AZI2, AFF4, YWHAH, CSNK2B, MELK, SPTAN1, DACT1, SUPT16H, HCK, PHKG2, IQGAP3, AURKA, PCM1, CDC42, PLK4, PPP2CA, MSH6, HMMR,
COQ8A, PRKCB, RBMS1, MAP2, PRKCQ, GIPC1, RANBP2, SEC13, DBNDD2, RBM14, STK4, CLK1, FARP2, ELAVL1, ATAD3B, USP9Y, SRRM1, NCK2, ATM, GDI2, CDK7, SRRM2, SUGP2, EPM2AIP1, MAP3K3,
PKN1, RPS6KA3, GLI2, PPP6R3, INPPL1, UBD, HSD17B4, NQO2, MAPK9, AP2A1, LRRFIP2, CDK1, TANK, XPC, PTK2B, PER1, RBM4, TESK2, CDK9, CRY1, CDK2, INSR, HES1, HERC1, RBX1,
PTK2, CTTN, H1-4, DVL3, ADAM28, ZSWIM8, PUM1, LIMK2, AHRR, FGFR1, CDK13, DLG1, ARAF, SACK1A, AP2B1, MAP4K5, PTPN18, RRP36, BBS9, PIP4K2C, EIF2AK1, ARRB2, PRKAR1A, SFN, PPM1B,
LYN, MARK2, IGF1R, CSNK1G2, EIF3E, CAMKK2, G3BP1, TRIM21, CSNK1A1L, ARR3, SAG, MAP3K11, HNRNPF, FRG1, TIAM1, BACH1, BLK, PRKAB2, FYN, ZNF618, CTNND1, TMTC2, ACVR1, ATR, ENKD1,
KAT7, MAPK3, FAM110C, MARK1, BRD4, SACS, FLII, CDK11B, PDHA1, HSPA1B, PHF6, DIAPH3, PHF5A, SEC23B, ADGRV1, OCLN, SIK2, CDK17, YWHAG, YTHDC2, FES, CALM1, TMX1, DDR1, ZNF227,
DYNLL1, TNFRSF14, LSM14A, PLEC, MAPK1, SCN3A, DYRK1A, PRDX4, TNIK, MNAT1, MAP4K2, SGK1, PCMTD2, JAK1, AJUBA, ULK3, RAD54B, YES1, USP9X, FAM199X, XRCC6, RPS6KA4, NEK9, YWHAZ, STIP1,
MAP2K2, CCDC77, TGFBR1, EIF3J, CSNK2A1, TEC, MZT2B, TMEM94, GFPT1, ZMYND8, SACK1H, ILF2, MDM2, AHCYL1, FER, PRKAA1, SNX22, PSMD6, GTF3C1, CAMK2A, TBK1, ATP5F1A, SACK1B, CELF1, AURKB,
ACACA, PKN3, CLASP2, SUFU, NCOA3, EPHB3, TENT4A, MAPK15, ACVR1B, MATR3, UNC45A, CDK5, GRAMD1A, IRS4, USP34, DVL1, RB1CC1, PTBP3, MTOR, HNRNPUL1, AXIN2, CCNT1, SF3A1, PRKCG, CSNK1G3,
ANAPC5, SETX, MAPK6, PSMD2, MYBBP1A, CCNA1, YWHAE, CDK3, PIK3C2A, HSP90AA1, CAMSAP2, PPP1CA, TCF20, WEE1, EIF2AK4, PRMT5, BID, SIK3, MAP3K1, ANKRD6, CDC14A, MARK3, CSNK1A1, RPS6KA6, MARK4,
MZT2A, ARRB1, FBP1, REST, PPIH, EPHA2, PTBP1, TAOK1, SNCA, SRC, FAM110A, RIPK2, CTNNA1, AKAP9, UPF1, VPS33B, TEX15, YWHAQ, PRKAB1, CAMK2B, JAK2, HLTF, DYNLL2, HNRNPU, AHCYL2,
FOXO1, CSK, CROCC, MCC, TNS2, TAFAZZIN, TNK2, AIMP2, VPS13B, ANXA2, HRNR, CAMK2D, MYH2, UBC, FRYL, LIMD1, STK16, GLI1, ENTR1, ARHGAP21, PRKD2, HIPK1, SAV1, RASAL2, RPS6KA2,
TYK2, HSP90AB1, SPEG, NEK11, PRKCD, PTBP2, CCNH, PNO1, FSBP, TAOK3, ACTB, SACK1D, XIRP1, BBS10, DCK, CDH1, ARHGEF2, ABL2, TP53, PDPK1, ANAPC7, KIT, GAK, BRAF, ABL1,
NTRK1, ATP5F1C, DVL2, ALPK3, DOK1, MAGOH, PRKCI, APC, SF3B2, CDK12, PPP1R14A, RNF20, CSNK1G1, BTK, PIK3R4, ATP5F1B, TARDBP, GSK3B, AARSD1, PPP1R12A, ALDOA, ADAM22, OTUD4, RNPC3, LIMK1,
HSPB1, EPHA7, MAP3K4, IQCB1, SLK, FYTTD1, ACVR2B, ANP32A, PRPF3, BMP2K, PAK4, CAMK2G, SEC16A, FAM110B, DCTPP1, NOL8, IRAK1, ACTN4, ATF2, AMER1, BMAL1, PI4KA, PDCD7, VIPAS39, TTN,
ERI2, TRIM28, GRIA4, EPHA5, BMPR1A, XRCC5, AAK1, SYK, ACOX3, GAPVD1, PRKCA, TBKBP1, TUBA1B, ZNF318, DBR1, SNRNP48, SOCS3, SNAI1, TMEM33, CTNNB1, TNK1, HIRA, CLOCK, TRIM33, NFATC2,
C2CD5, STK3, CAD, NCKAP1, ARHGEF17, PER2, APP, STOX2, RNF40, MTA2, ZMAT5, CELF2, FGR, CUL2, OGT

Gene set: CSNK1E
casein kinase 1, epsilon. The protein encoded by this gene is a serine/threonine protein kinase and a member of the casein kinase I protein family, whose members have been implicated in the control of cytoplasmic and nuclear processes, including DNA replication and repair. The encoded protein is found in the cytoplasm as a monomer and can phosphorylate a variety of proteins, including itself. This protein has been shown to phosphorylate period, a circadian rhythm protein. Two transcript variants encoding the same protein have been found for this gene. [provided by RefSeq, Feb 2014] (NCBI Entrez Gene Database, 1454)
Link: http://www.ncbi.nlm.nih.gov/gene/1454
